cholecystolithiasis
Xenopus tropicalis, Alliance of Genome Resources disease annotations

Presence or formation of GALLSTONES in the GALLBLADDER.

Identifier: DOID:11151
Parent terms: is a cholelithiasis
Child terms with annotated genes: Gallstones (1)
Evidence codes: IEA electronic annotation

Associated genes (3):
- pla2g2d (phospholipase A2 group IID): implicated via orthology, IEA based on PLA2G2A (Hsa)
- ugt1a1 (UDP glucuronosyltransferase 1 family, polypeptide A1): implicated via orthology, IEA based on UGT1A1 (Hsa)
- LOC116406461 (UDP-glucuronosyltransferase 1-1-like): implicated via orthology, IEA based on UGT1A1 (Hsa)

Further genes annotated to more specific terms (1):
pot1
